Organism: Homo sapiens
Source: Rat Genome Database disease ontology annotations
Evidence codes: IEP expression pattern

Genes annotated directly (3):
- EDN1 (endothelin 1): IEP PMID:20373895
- IL6 (interleukin 6): disease progression, IEP PMID:10509659
- VEGFA (vascular endothelial growth factor A): IEP PMID:9852717

Disease: neovascular glaucoma
A glaucoma characterized by narrowing of the anterior chamber angle secondary to neovascularization along the iris and iridocorneal angle such that the aqueous fluid outflow is blocked and intraocular pressure becomes inappropriately elevated leading to optic nerve damage and visual field loss. Neovascular glaucoma has symptom progressive peripheral vision loss, decreased vision, and pain, redness, and headache in acute cases. Neovascular glaucoma can be related to abnormal angiogenesis with ischemic retinal diseases, inflammation, diabetes mellitus, intraocular malignancy, and autoimmune diseases.
Identifier: DOID:1687
Synonyms: neovascular glaucomas; secondary angle-closure glaucoma with rubeosis
Parent terms: is a glaucoma
